tube morphogenesis
Danio rerio, Gene Ontology annotations

The process in which the anatomical structures of a tube are generated and organized. Epithelial and endothelial tubes transport gases, liquids and cells from one site to another and form the basic structure of many organs and tissues, with tube shape and organization varying from the single-celled excretory organ in Caenorhabditis elegans to the branching trees of the mammalian kidney and insect tracheal system.

Identifier: GO:0035239
Parent terms: is a anatomical structure morphogenesis; part of tube development
Child terms with annotated genes: tube formation (58); blood vessel morphogenesis (236); digestive tract morphogenesis (27); semicircular canal morphogenesis (13); branching morphogenesis of an epithelial tube (13); epithelial tube morphogenesis (188)
Aspect: biological process
Further genes annotated only to more specific terms: 403
Evidence codes: IEA electronic annotation

Genes annotated directly: involved in, IEA (17):
- admp (anti-dorsalizing morphogenic protein)
- bmp10l (bone morphogenetic protein 10, like)
- dlc (deltaC)
- gdf2 (growth differentiation factor 2)
- gdf3 (growth differentiation factor 3)
- gdf5 (growth differentiation factor 5)
- gdf6a (growth differentiation factor 6a)
- gdf6b (growth differentiation factor 6b)
- gdf7 (growth differentiation factor 7)
- jag1b (jagged canonical Notch ligand 1b)
- lama5 (laminin subunit alpha 5)
- pgfb (placental growth factor b)
- s1pr1 (sphingosine-1-phosphate receptor 1)
- s1pr2 (sphingosine-1-phosphate receptor 2)
- s1pr3b (sphingosine-1-phosphate receptor 3b)
- vegfaa (vascular endothelial growth factor Aa)
- vegfab (vascular endothelial growth factor Ab)
